Organism: Homo sapiens
Source: ChEA3 tissue library, upper GI
Content: genes co-expressed with the factor in samples of this tissue

Co-expressed genes (300):
LYPD3, GJB6, PGLYRP3, TGM1, CRYBG2, NCCRP1, A2ML1, RHCG, IL1RN, TRIM29, MPZL2, GRHL1, EVPL, IVL, MAB21L4, TTC22, ADGRF4, KLK11, NECTIN4, TMPRSS11A, S100A14, PPL, CERS3, NIBAN2, AQP3,
CRYBG1, ADH7, GJB2, ZNF750, DSC2, GNA15, IL36R, S100A9, DUOX1, KRT13, MUC21, TGM3, GLTP, SULT2B1, RHOV, VSIG10L, SBSN, TMPRSS11D, SERPINB13, SDC1, OTOP3, NLRX1, S100A16, TACSTD2, UGT1A7,
DSG3, SLC6A1, GBP6, CYSRT1, CA12, RAPGEFL1, PGD, KRT4, KLK12, SFN, DSG1, PRSS27, EPHA1, XG, SLURP1, RAB25, EPS8L1, DUOXA1, TMEM79, EPGN, SCNN1B, EPHA2, SPTBN2, KLK13, PKP1,
SERPINB1, CLCA2, SPRR2A, LYNX1, DSC3, PKP3, FHIP1A, KLK10, EHF, KLK8, PI3, PTK6, DIO2, SDR16C5, CLCA4, FAT2, SPRR1A, S100A2, ZNF185, SUSD4, ALOX15B, CNFN, EPS8L2, ATP13A4, GIPC1,
RNF225, PLEKHM1, KRT6A, EPHX3, SACK1G, GRB7, PROM2, MAL, TMPRSS11E, KLK7, PLA2G3, RELCH, ALDH3A1, CRNN, CAPN14, PPP1R13L, CEACAM1, LAD1, KRT16P1, ENDOU, GPR15LG, KRT15, TMEM154, SDR9C7, NECTIN1,
ZBTB7B, TIAM1, TTC9, ANXA1, PERP, SACK1C, ALS2CL, BHLHE40, JUP, S100A8, ABLIM1, SERPINB3, RAB10, NEBL, NHERF1, EMP1, KRT6B, CSTB, DSP, C6orf132, CWH43, CLTB, CIMAP2, KRT33A, SEMA4B,
MXD1, FETUB, KRT16P3, CEACAM7, SLC39A2, KRT6C, RP11-757O6.6, SACK1B, AC079448.1, EVPLL, FABP5, KRT78, RP11-927P21.4, KRT32, RASAL1, KCNK7, DENND2C, CDKN2B, PLEKHN1, PGLYRP4, GPR87, HOPX, GSDMC, DSG4, SCEL,
ECM1, MAP3K6, PDZK1IP1, C15orf62, TGM5, SPINK5, IKZF2, DBNL, IL36A, SERPINB11, MINK1, TENT5B, ABTB3, DOCK9, RP11-81M19.3, PPP2R2C, ZBTB7C, GYS2, LIPM, IL20RB, CALML5, SEMA3F, RARG, RIPK4, SPRR1B,
IFFO2, PRDM1, PADI1, CKMT1A, CSTA, LGALS7B, FUT6, AC011513.3, SPRR2E, ARHGAP27, RP11-598D12.4, RP1-20N18.4, SPRR3, NOD2, SERPINB12, BICD2, CES2, POLR2MP1, SPTBN5, TSPO, AHNAK2, FABP12, TMEM184A, CDCA4P2, PNLIPRP3,
ITPKC, ARHGEF4, IPPK, WNK1, PLD2, ARAP2, POF1B, IL36B, RP11-61D1.2, PLA2G4F, CYP4B1, SPRR2C, SLAMF6P1, AKR1B10, ALDH4A1, SPNS2, LIPK, BCAP31P2, SCNN1A, KLF8, ESRP2, FAM3D, CEACAM5, TTLL12, CD24,
B3GNT8, PTPN13, PLEKHA7, GRN, CKMT1B, FUT3, MREG, PRRG4, GGT6, GJB5, SPRR2D, ARHGAP40, PGM2, XDH, ERO1A, LTB4R2, RASSF5, LY6D, GALNT14, PITX1, ERMP1, FAM135A, THEM5, VAV3, BCAP31P1,
TMPRSS4, PRSS22, SERPINB4, CIAO2AP2, CDC42BPG, CELSR2, AIF1L, SLC35C1, ME1, SERPINB5, UGT1A5, SNX18P13, ELL2, TMPRSS11B, DAPL1, ANXA8L1, PCED1CP, ZBED2, BNIP3P39, N4BP3, HMGCS1, ARHGAP32, TBC1D2, STRN, KIAA1217

Transcription factor: GRHL3 (grainyhead like transcription factor 3)
